Organism: Mus musculus
Source: miEAA, miRWalk Organs mature

microRNAs (2):
- mmu-miR-200b-3p
- mmu-miR-200c-3p

microRNA set: Basement Membrane
